hereditary spastic paraplegia 8
Rattus norvegicus, Alliance of Genome Resources disease annotations

A hereditary spastic paraplegia that has material basis in mutation in the KIAA0196 gene on chromosome 8q24.

Identifier: DOID:0110823
Synonyms: autosomal dominant spastic paraplegia 8; autosomal dominant spastic paraplegia type 8; spastic paraplegia 8; spastic paraplegia type 8; SPG 8; SPG8
Parent terms: is a autosomal dominant disease; is a hereditary spastic paraplegia
Evidence codes: IEA electronic annotation

Associated genes (1):
- Washc5 (WASH complex subunit 5): implicated via orthology, IEA based on WASHC5 (Hsa), Washc5 (Mmu)
